# melanosome membrane

Organism: Danio rerio
Source: Gene Ontology annotations
Aspect: cellular component
Evidence codes: IEA electronic annotation; ISS sequence or structural similarity

The lipid bilayer surrounding a melanosome.

Genes annotated directly (1):
- zgc:91968 (zgc:91968): located in, ISS; IEA

Genes annotated directly: located in, IEA (6):
gpr143 dtnbp1a abcb6b abcb6a tyr tyrp1a

Identifier: GO:0033162
Parent terms: is a pigment granule membrane; part of melanosome; part of chitosome
